Amyotrophic Lateral Sclerosis, Guam Form
Homo sapiens, DisGeNET, all sources

UMLS: C0543859
Class: Disease or Syndrome

Score 0.3 or more (31):
- TRPM7 (transient receptor potential cation channel subfamily M member 7)
- SOD1 (superoxide dismutase 1)
- C9orf72 (C9orf72-SMCR8 complex subunit)
- CFAP410 (cilia and flagella associated protein 410)
- CD40LG (CD40 ligand)
- DPP6 (dipeptidyl peptidase like 6)
- FUS (FUS DNA/RNA binding protein)
- GFAP (glial fibrillary acidic protein)
- GSR (glutathione-disulfide reductase)
- GSTP1 (glutathione S-transferase pi 1)
- MOBP (myelin associated oligodendrocyte basic protein)
- NEK1 (NIMA related kinase 1)
- PLA2G4A (phospholipase A2 group IVA)
- PON1 (paraoxonase 1)
- PTGS2 (prostaglandin-endoperoxide synthase 2)
- ATXN2 (ataxin 2)
- SLC1A2 (solute carrier family 1 member 2)
- SLC6A1 (solute carrier family 6 member 1)
- SOD2 (superoxide dismutase 2)
- TP53 (tumor protein p53)
- SQSTM1 (sequestosome 1)
- OPTN (optineurin)
- SIGMAR1 (sigma receptor chaperone 1)
- PARK7 (Parkinsonism associated deglycase)
- UNC13A (unc-13 homolog A)
- SCFD1 (sec1 family domain containing 1)
- TARDBP (TAR DNA binding protein)
- CHMP2B (charged multivesicular body protein 2B)
- TNFRSF21 (TNF receptor superfamily member 21)
- DBR1 (debranching RNA lariats 1)
- CAMK1G (calcium/calmodulin dependent protein kinase IG)

Score below 0.1, mostly text-mined (5):
IGFALS, ANGPT1, APOE, MAPT, LRRK2
